# endoplasmic reticulum-autophagosome adaptor activity

Organism: Macaca mulatta
Source: Gene Ontology annotations
Aspect: molecular function
Evidence codes: IBA biological aspect of ancestor; IEA electronic annotation

The binding activity of a molecule that brings together an ER membrane and an autophagosome membrane during reticulophagy.

Genes annotated directly (3):
- RETREG1 (reticulophagy regulator 1): enables, IEA
- RETREG2 (reticulophagy regulator family member 2): enables, IBA
- RETREG3 (reticulophagy regulator family member 3): enables, IEA

Identifier: GO:0140506
Synonyms: autophagosome-endoplasmic reticulum anchor; autophagosome-ER anchor; ER- autophagosome anchor
Parent terms: is a autophagosome-membrane adaptor activity; is a endoplasmic reticulum-organelle membrane tether activity
